Organism: Homo sapiens
Source: GeneSigDB
Tissue: Skin
Study organism: Human
Platform: Custom cDNA Array
Source paper: PMID 16547502, Table11

Genes (25):
- AKAP12 (A-kinase anchoring protein 12)
- AKR1C1 (aldo-keto reductase family 1 member C1)
- ALDOC (aldolase, fructose-bisphosphate C)
- ANXA1 (annexin A1)
- CCL2 (C-C motif chemokine ligand 2)
- CDK2AP1 (cyclin dependent kinase 2 associated protein 1)
- CEACAM6 (CEA cell adhesion molecule 6)
- CLIC1 (CLIC family member 1)
- ELF3 (E74 like ETS transcription factor 3)
- FBN1 (fibrillin 1)
- FN1 (fibronectin 1)
- FXYD3 (FXYD domain containing ion transport regulator 3)
- IGFBP3 (insulin like growth factor binding protein 3)
- IGFBP5 (insulin like growth factor binding protein 5)
- KCNE3 (potassium voltage-gated channel subfamily E regulatory subunit 3)
- KRT19 (keratin 19)
- MATR3 (matrin 3)
- MEST (mesoderm specific transcript)
- MTHFD2 (methylenetetrahydrofolate dehydrogenase (NADP+ dependent) 2, methenyltetrahydrofolate cyclohydrolase)
- MYO5B (myosin VB)
- PLCL1 (phospholipase C like 1 (inactive))
- S100A11 (S100 calcium binding protein A11)
- SET (SET nuclear proto-oncogene)
- TFF3 (trefoil factor 3)
- TRIM29 (tripartite motif containing 29)

Signature: Skin_GianniBarrera06_25genes
Table 1. kRT–PCR value of 25 selected genes whose mRNA expression is modulated by Pthlh alleles in NCI-H520 cells. a log2 values normalized with respect to vector-transfected cells.
